Disease: osteogenesis imperfecta type 1
Species: Homo sapiens
Database: GenCC gene-disease validity submissions
Identifier: MONDO:0008146

Genes (5):
- COL1A1 (collagen type I alpha 1 chain): supportive (autosomal dominant, Orphanet) PMID:20301472 PMID:21438135
- P4HB (prolyl 4-hydroxylase subunit beta): supportive (autosomal dominant, Orphanet) PMID:30913006 PMID:30948499
- MBTPS2 (membrane bound transcription factor peptidase, site 2): supportive (autosomal dominant, Orphanet) PMID:27380894
- SEC24D (SEC24 homolog D, COPII component): supportive (autosomal dominant, Orphanet) PMID:25683121
- COL1A2 (collagen type I alpha 2 chain): supportive (autosomal dominant, Orphanet) PMID:20301472 PMID:21438135
